GO term: malate metabolic process
Species: Schizosaccharomyces pombe
Database: Gene Ontology annotations
Description: The chemical reactions and pathways involving malate, the anion of hydroxybutanedioic acid, a chiral hydroxydicarboxylic acid. The (+) enantiomer is an important intermediate in metabolism as a component of both the TCA cycle and the glyoxylate cycle.
Identifier: GO:0006108
Synonyms: malate metabolism
Parent terms: is a dicarboxylic acid metabolic process
Aspect: biological process
Evidence codes: IBA biological aspect of ancestor; IMP mutant phenotype

Genes annotated directly (2):
- fum1 (fumarate hydratase): involved in, IBA
- mae2 (malate dehydrogenase Mae2): involved in, IMP PMID:10187772; IMP PMID:11453251; IMP PMID:9809416
